Organism: Homo sapiens
Source: miEAA, miRWalk GO mature

microRNAs (213):
hsa-miR-24-3p, hsa-miR-182-5p, hsa-miR-31-3p, hsa-miR-99b-3p, hsa-miR-185-3p, hsa-miR-766-3p, hsa-miR-375-3p, hsa-miR-301a-3p, hsa-miR-125b-5p, hsa-miR-1226-3p, hsa-miR-130b-3p, hsa-miR-940, hsa-miR-1227-3p, hsa-miR-122-5p, hsa-miR-146a-5p, hsa-miR-1287-5p, hsa-miR-195-5p, hsa-miR-503-5p, hsa-miR-424-5p, hsa-miR-148b-5p, hsa-miR-378a-5p, hsa-miR-339-5p, hsa-miR-23b-3p, hsa-miR-183-5p, hsa-miR-7-5p,
hsa-miR-151a-5p, hsa-miR-92b-3p, hsa-miR-125a-3p, hsa-miR-3188, hsa-miR-342-5p, hsa-miR-200a-3p, hsa-miR-10b-5p, hsa-miR-328-3p, hsa-miR-186-5p, hsa-miR-198, hsa-miR-128-3p, hsa-miR-1303, hsa-miR-1180-3p, hsa-miR-17-3p, hsa-miR-191-5p, hsa-miR-3198, hsa-miR-99b-5p, hsa-miR-615-3p, hsa-miR-296-3p, hsa-miR-93-3p, hsa-miR-22-5p, hsa-let-7a-5p, hsa-miR-92a-1-5p, hsa-miR-197-3p, hsa-miR-378c,
hsa-miR-194-5p, hsa-miR-219a-5p, hsa-miR-17-5p, hsa-miR-769-5p, hsa-miR-576-5p, hsa-miR-1236-3p, hsa-miR-16-5p, hsa-miR-32-5p, hsa-miR-192-5p, hsa-miR-182-3p, hsa-let-7c-5p, hsa-miR-222-3p, hsa-miR-636, hsa-miR-3943, hsa-miR-18a-5p, hsa-miR-30c-1-3p, hsa-miR-532-3p, hsa-miR-215-5p, hsa-miR-30b-5p, hsa-miR-1914-5p, hsa-miR-1260b, hsa-let-7d-5p, hsa-miR-324-5p, hsa-miR-27a-3p, hsa-miR-935,
hsa-miR-744-5p, hsa-miR-1268a, hsa-miR-760, hsa-miR-1-3p, hsa-miR-30d-5p, hsa-miR-339-3p, hsa-miR-30a-5p, hsa-miR-29b-3p, hsa-let-7f-5p, hsa-miR-33a-5p, hsa-miR-425-5p, hsa-miR-125a-5p, hsa-miR-145-5p, hsa-miR-99a-5p, hsa-miR-1301-3p, hsa-miR-221-3p, hsa-miR-29a-3p, hsa-miR-103a-3p, hsa-miR-18a-3p, hsa-miR-148b-3p, hsa-miR-98-5p, hsa-miR-1307-3p, hsa-miR-423-3p, hsa-miR-130b-5p, hsa-miR-15b-5p,
hsa-miR-100-5p, hsa-miR-504-5p, hsa-miR-142-3p, hsa-miR-497-5p, hsa-miR-501-5p, hsa-miR-26a-5p, hsa-miR-374b-5p, hsa-miR-3615, hsa-miR-378a-3p, hsa-miR-1237-3p, hsa-miR-22-3p, hsa-miR-181b-5p, hsa-let-7e-5p, hsa-miR-422a, hsa-miR-10a-3p, hsa-miR-1224-5p, hsa-miR-196b-3p, hsa-miR-28-5p, hsa-miR-124-3p, hsa-miR-320b, hsa-miR-20a-5p, hsa-miR-92a-3p, hsa-miR-204-5p, hsa-miR-340-5p, hsa-miR-373-3p,
hsa-miR-193a-5p, hsa-miR-210-3p, hsa-miR-330-3p, hsa-miR-652-3p, hsa-miR-29c-3p, hsa-miR-30e-3p, hsa-miR-140-3p, hsa-miR-15a-5p, hsa-miR-595, hsa-miR-505-3p, hsa-miR-193b-3p, hsa-miR-326, hsa-miR-505-5p, hsa-miR-224-5p, hsa-miR-196a-5p, hsa-miR-330-5p, hsa-miR-320a-3p, hsa-miR-21-5p, hsa-miR-132-3p, hsa-miR-20a-3p, hsa-miR-877-5p, hsa-miR-26b-5p, hsa-miR-455-3p, hsa-miR-30e-5p, hsa-let-7b-5p,
hsa-miR-3928-3p, hsa-miR-181a-5p, hsa-miR-335-5p, hsa-miR-1296-5p, hsa-miR-151a-3p, hsa-miR-671-5p, hsa-miR-19a-3p, hsa-miR-148a-3p, hsa-miR-769-3p, hsa-miR-221-5p, hsa-miR-500a-3p, hsa-miR-1247-5p, hsa-miR-214-3p, hsa-miR-346, hsa-miR-99a-3p, hsa-miR-3200-3p, hsa-miR-25-5p, hsa-miR-181d-5p, hsa-miR-454-3p, hsa-miR-342-3p, hsa-miR-23a-3p, hsa-miR-361-5p, hsa-miR-193b-5p, hsa-miR-30a-3p, hsa-miR-96-5p,
hsa-miR-31-5p, hsa-miR-93-5p, hsa-miR-361-3p, hsa-miR-708-5p, hsa-miR-1915-5p, hsa-miR-9-5p, hsa-miR-218-5p, hsa-miR-1229-3p, hsa-miR-149-5p, hsa-miR-139-5p, hsa-miR-877-3p, hsa-miR-30c-5p, hsa-miR-421, hsa-miR-941, hsa-miR-27b-3p, hsa-miR-331-3p, hsa-miR-150-5p, hsa-miR-155-5p, hsa-miR-3605-3p, hsa-miR-185-5p, hsa-miR-107, hsa-miR-324-3p, hsa-miR-491-5p, hsa-miR-196a-3p, hsa-miR-423-5p,
hsa-miR-34a-5p, hsa-miR-106b-3p, hsa-miR-106b-5p, hsa-miR-484, hsa-miR-3176, hsa-miR-10a-5p, hsa-miR-19b-3p, hsa-miR-628-5p, hsa-miR-25-3p, hsa-miR-502-3p, hsa-miR-101-3p, hsa-let-7g-5p, hsa-miR-1250-5p

microRNA set: GO0016032 viral reproduction
